Organism: Homo sapiens
Source: DSigDB
Evidence: PubChem bioassay activity

Targets (6):
- CYP1A2 (cytochrome P450 family 1 subfamily A member 2)
- HTR1D (5-hydroxytryptamine receptor 1D)
- CYP2C19 (cytochrome P450 family 2 subfamily C member 19): Potency 7.9433 uM
- HTR1F (5-hydroxytryptamine receptor 1F)
- HTR1E (5-hydroxytryptamine receptor 1E)
- HTR1B (5-hydroxytryptamine receptor 1B)

Compound: 2-Methylserotonin
